Organism: Rattus norvegicus
Source: miEAA, GO Annotations indirect mature

microRNAs (11):
- rno-let-7d-3p
- rno-miR-17-5p
- rno-miR-124-3p
- rno-miR-135a-5p
- rno-miR-146b-5p
- rno-miR-29a-3p
- rno-miR-98-5p
- rno-miR-21-5p
- rno-miR-146a-5p
- rno-miR-193b-3p
- rno-miR-101a-3p

microRNA set: somatic stem cell population maintenance (GO:0035019)
